Gene set: Peripartum cardiomyopathy
Species: Homo sapiens
Database: Enrichr library Rare Diseases GeneRIF ARCHS4 Predictions
Set type: genes associated with a disease
Resource: https://www.ncbi.nlm.nih.gov/gene/about-generif

Genes (200):
KIF13A, TRAF1, PALM2AKAP2, PPP1R3C, JPH2, RPL3L, OGDH, RBM24, PGAM2, PKP2, OBSCN, PERM1, LRRC39, SNTA1, TRIM63, PEBP4, SLC8A1, ZBTB47, TNNI3, NKX2-5, MYL3, SCN5A, EPAS1, PRSS42P, LDB3,
TNS1, CD93, KLHL31, KIF1C, HSPB3, MYH7B, ATP2A2, MYH6, SGCG, CACNA1C, SMYD1, HSPB6, KLHL41, MMP15, SH3BGR, RPL7P3, KLHL38, NPPA, FBXO32, XIRP2, SVIL, MYL7, NMRK2, NPY6RP, MYH7,
ACO2, DCAF6, PDLIM3, TNIP1, FABP3, RYR2, SMCO1, FHL2, DLL4, LAMA2, FNIP2, PRKAG2, USP13, FITM1, ACTN2, C10orf71, PLPP7, FHOD3, CPT1B, PDLIM5, LIMS2, SMPX, CORO6, TNNT2, HRC,
SYNPO2L, CORIN, SLC5A1, PGM5, CH17-472G23.4, FBN2, PDE4DIP, PTPRB, FHL1, MYBPC3, TACC2, S100A1, FBXO40, TNNC1, CDH5, PPP1R12B, ADPRHL1, STYXL2, TRIP10, APOBEC2, MEF2A, MLIP, DES, SH3RF2, CSRP3,
UNC45B, SPHKAP, HSPB8, NEB, ALPK3, HSPB7, ASB2, PPP1R3A, TTN, SRL, ANKRD1, MYOM2, SORBS1, ADCY5, MAPKAPK2, LMOD2, GJA4, HHATL, NFE2L1, CASQ2, LRRC10, SPEG, WI2-1896O14.1, SYNM, MYPN,
CMYA5, SORBS2, DMD, AC013461.1, TRIM54, PFKFB3, TPM2, XIRP1, SLC4A3, POPDC1, CCDC141, COL4A2, GPD1L, ITGB1BP2, CKMT2, TRDN, ALPK2, FILIP1, MYOCD, ENO3, LRRC2, ARHGAP31, PROB1, TXLNB, PTP4A3,
TSPAN9, CFAP61, ASB11, TNNI3K, CYP2J2, CAND2, TECRL, SGCA, CTNNA3, FYCO1, MYOM3, COX6A2, NEBL, NRAP, NEXN, MYOZ2, MYOM1, MYLK3, CLIC5, RP11-766F14.2, MAP4, MB, MFN2, GJA3, LRRC14B,
MYO18B, PRSS44P, SAMD4A, PYGM, RRAD, RHOQ, PLN, TBX5, RP11-415I12.2, XPO4, TBX20, OPTN, AFAP1L1, POPDC2, SMTNL2, PPARGC1A, MYZAP, MYO18A, SLC25A4, SYNPO, CKM, ASB10, SLC41A1, TCAP, MYL4
